Organism: Homo sapiens
Source: Harmonizome dataset GO Biological Process Annotations
Set type: biological process
Association: gene-biological process associations from curated gene annotations
Measurement: association by literature curation

Genes (400):
ACR ADAMTS12 ADAMTS7 AGAP3 AMFR ANAPC1 ANAPC10 ANAPC11 ANAPC2 ANAPC4 ANAPC5 ANAPC7 APC ARIH1 ARRB1 ARRB2 ATXN3 ATXN3L AURKA AURKB BAG6 BAP1 BFAR BIRC2 BMAL1
BTRC BUB1B BUB3 CACUL1 CAPN2 CASP8 CCNB1 CCNF CDC16 CDC20 CDC23 CDC26 CDC27 CDC34 CDK1 CDK2 CHFR CHMP4B CHMP4C CIT CLOCK CLPP CLPX COPS3 CRBN
CTSB CTSK CTSL CTSS CUL1 CUL2 CUL3 CUL4A CUL4B CUL5 CUL7 CUL9 CYLD DDB1 DDIT3 DERL1 DERL2 DERL3 DNAJB9 DNAJC10 DNAJC3 DTL ECPAS ECRG4 EDEM1
EDEM3 ELOC ENC1 ERCC8 ERLIN1 ERLIN2 FAF1 FAP FBXL12 FBXL15 FBXL19 FBXL2 FBXL3 FBXL4 FBXL5 FBXL7 FBXO11 FBXO2 FBXO21 FBXO22 FBXO31 FBXO4 FBXO45 FBXO5 FBXO6
FBXO7 FBXO8 FBXO9 FBXW11 FBXW4 FBXW5 FBXW7 FBXW9 FOXRED2 FZR1 GSK3A GZMA HDAC6 HECTD3 HERPUD1 HSP90B1 HSPA5 IDE ISG15 ITCH JKAMP KAT5 KCTD10 KCTD13 KEAP1
KIF14 KLHL20 KLHL42 LGMN LONP1 LONP2 MAD2L1 MAN1B1 MTA1 MVB12A MVB12B NDFIP1 NEDD4 NEDD4L NEDD8 NEK2 NFE2L2 NHLRC1 NPLOC4 NR1D1 NSFL1C NUB1 OMA1 OS9 PCBP2
PCNP PCYOX1 PCYOX1L PDCD6IP PINK1 PLG PLK1 PMAIP1 PML PPP2CB PPP2R5C PRKN PRPF19 PSMA1 PSMA2 PSMA3 PSMA4 PSMA5 PSMA6 PSMA7 PSMA8 PSMB1 PSMB10 PSMB11 PSMB2
PSMB3 PSMB4 PSMB5 PSMB6 PSMB7 PSMB8 PSMB9 PSMC1 PSMC2 PSMC3 PSMC4 PSMC5 PSMC6 PSMD1 PSMD10 PSMD11 PSMD12 PSMD13 PSMD14 PSMD2 PSMD3 PSMD4 PSMD5 PSMD6 PSMD7
PSMD8 PSMD9 PSME1 PSME2 PSME3 PSME4 PSMF1 PTPN23 PTTG1 RAD23A RAD23B RBCK1 RBX1 RFFL RHBDD1 RLIM RNF103 RNF111 RNF115 RNF121 RNF126 RNF168 RNF175 RNF187 RNF20
RNF216 RNF34 RNF4 RNF40 RNF41 RNF5 RNF6 RNF8 RPS27A SDF2L1 SEC61B SEL1L SELENOS SIAH1 SIAH2 SIAH3 SIRT1 SIRT2 SKP1 SKP2 SMURF1 SMURF2 SOCS6 SPOP SPOPL
SQSTM1 STT3B STUB1 SYVN1 TBL1X TBL1XR1 TGFB1I1 TMEM67 TNFAIP1 TOM1L1 TOPORS TOR1A TRIM13 TRIM38 TRIM63 TRIM9 TRPC4AP TSG101 TTC3 UBA1 UBA52 UBA6 UBA7 UBAP1 UBB
UBC UBD UBE2A UBE2B UBE2C UBE2D1 UBE2D2 UBE2D3 UBE2E1 UBE2G1 UBE2G2 UBE2H UBE2I UBE2J1 UBE2J2 UBE2K UBE2L3 UBE2L6 UBE2N UBE2R2 UBE2S UBE2U UBE2W UBE3A UBE4A
UBE4B UBR1 UBR2 UBR3 UBR5 UBXN1 UBXN11 UBXN2A UBXN2B UBXN8 UCHL1 UCHL3 UCHL5 UFD1 UHRF2 USP1 USP10 USP11 USP12 USP13 USP14 USP15 USP16 USP17L1 USP17L10
USP17L11 USP17L12 USP17L13 USP17L17 USP17L18 USP17L19 USP17L2 USP17L20 USP17L21 USP17L22 USP17L3 USP17L4 USP17L5 USP17L7 USP17L8 USP18 USP19 USP2 USP20 USP21 USP22 USP24 USP25 USP26 USP27X
USP28 USP29 USP3 USP30 USP31 USP32 USP33 USP34 USP35 USP36 USP37 USP38 USP39 USP4 USP40 USP42 USP43 USP44 USP45 USP46 USP47 USP48 USP49 USP5 USP50
USP51 USP53 USP54 USP6 USP7 USP8 USP9X USP9Y VCP VPS28 VPS37A VPS4A VPS4B WFS1 WNT1 WWP1 WWP2 WWTR1 XBP1 YME1L1 YOD1 ZMPSTE24 ZNRF1 ZNRF3 ZSWIM9

Gene set: proteolysis involved in cellular protein catabolic process
The hydrolysis of a peptide bond or bonds within a protein as part of the chemical reactions and pathways resulting in the breakdown of a protein by individual cells. (Gene Ontology, GO_0051603)
Link: http://amigo.geneontology.org/amigo/term/GO:0051603
